URSODIOL
Homo sapiens, DGIdb

Targets (16):
- AKR1C2 (aldo-keto reductase family 1 member C2): TdgClinicalTrial
- BCL2 (BCL2 apoptosis regulator): NCI
- BLVRA (biliverdin reductase A): TTD
- CYP27A1 (cytochrome P450 family 27 subfamily A member 1): NCI
- E2F1 (E2F transcription factor 1): NCI
- FOS (Fos proto-oncogene, AP-1 transcription factor subunit): NCI
- GGT1 (gamma-glutamyltransferase 1): NCI
- GPBAR1 (G protein-coupled bile acid receptor 1): DTC
- IFNG (interferon gamma): NCI
- MAPK1 (mitogen-activated protein kinase 1): NCI
- NR1H4 (nuclear receptor subfamily 1 group H member 4): agonist; ChEMBL
- NR3C1 (nuclear receptor subfamily 3 group C member 1): DTC
- SLC10A1 (solute carrier family 10 member 1): inhibitor; GuideToPharmacology
- SLC23A2 (solute carrier family 23 member 2): TTD
- SOAT1 (sterol O-acyltransferase 1): NCI
- TP53 (tumor protein p53): NCI
